Disease: ovarian dysgenesis 10
Species: Rattus norvegicus
Database: Alliance of Genome Resources disease annotations
Description: A 46 XX gonadal dysgenesis characterized by primary amenorrhea and absent puberty that has material basis in homozygous mutation in the ZSWIM7 gene on chromosome 17p12.
Identifier: DOID:0061014
Synonyms: ODG10
Parent terms: is a autosomal recessive disease; is a 46 XX gonadal dysgenesis
Evidence codes: IEA electronic annotation

Associated genes (1):
- Zswim7 (zinc finger, SWIM-type containing 7): implicated via orthology, IEA based on ZSWIM7 (Hsa)
